# ACAAUAU

Organism: Homo sapiens
Source: miEAA, miRBase Seed family mature

microRNAs (1):
- hsa-miR-338-5p
